ClinVar Gene-Phenotype Associations
Organism: Homo sapiens
Source: Harmonizome
SNP-phenotype associations curated by ClinVar users from various sources

PLCE1 (Nephrotic syndrome, type 3)
OTOF (Auditory neuropathy, autosomal recessive, 1)
ENAM (Amelogenesis imperfecta - hypoplastic autosomal dominant - local)
ITM2B (Dementia, familial Danish)
LMF1 (Lipase deficiency combined)
MTR (METHYLCOBALAMIN DEFICIENCY, cblG TYPE)
WNT10B (Split-hand/foot malformation 6)
SLC25A38 (Anemia, sideroblastic, pyridoxine-refractory, autosomal recessive)
CPAP (Primary autosomal recessive microcephaly 6)
AURKC (Infertility associated with multi-tailed spermatozoa and excessive DNA)
NF1 (Juvenile myelomonocytic leukemia; OMIM mapping confirmed by DO. [SN]. (Human Disease Ontology, DOID_0050458))
EHMT1 (Chromosome 9q deletion syndrome)
PROP1 (Pituitary hormone deficiency, combined)
SRY (46,XY sex reversal, type 1)
CCND2 (Megalencephaly-polymicrogyria-polydactyly-hydrocephalus syndrome 3)
KPTN (Mental retardation, autosomal recessive 41)
KHDC3L (Hydatidiform mole, recurrent, 2)
SEC23A (Craniolenticulosutural dysplasia)
GJA5 (Atrial fibrillation, familial, 11)
C8B (Complement component 8 deficiency type 2)
ABCC8, KCNJ11 (Neonatal diabetes mellitus)
IQSEC2 (Mental retardation, X-linked, nonspecific)
AAAS (Achalasia-alacrima syndrome)
C1QA (C1q deficiency)
SLC4A1 (BLOOD GROUP--FROESE)
MTRFR (Spastic paraplegia 55, autosomal recessive)
CRYBB1 (Cataract, congenital nuclear, autosomal recessive 3)
COL2A1 (Czech dysplasia metatarsal type)
HOXA13 (Hand foot uterus syndrome; Hand-foot-genital syndrome (HFGS) is a very rare multiple congenital abnormality syndrome characterized by distal limb malformations and urogenital defects. (Orphanet Rare Disease Ontology, Orphanet_2438))
ARSB (MUCOPOLYSACCHARIDOSIS, TYPE VI, INTERMEDIATE)
